# IRS1

Organism: Homo sapiens
Source: miEAA, miRTarBase mature

microRNAs (39):
hsa-miR-145-5p, hsa-miR-362-3p, hsa-miR-8485, hsa-miR-452-5p, hsa-miR-4777-3p, hsa-miR-1185-1-3p, hsa-miR-5011-5p, hsa-miR-384, hsa-miR-4789-3p, hsa-miR-628-5p, hsa-miR-1277-5p, hsa-miR-4311, hsa-miR-4480, hsa-miR-4676-3p, hsa-miR-200b-3p, hsa-miR-1185-2-3p, hsa-miR-5580-3p, hsa-miR-126-3p, hsa-miR-511-3p, hsa-miR-3941, hsa-miR-7157-5p, hsa-miR-892c-3p, hsa-miR-4789-5p, hsa-miR-329-3p, hsa-miR-4310,
hsa-miR-3120-3p, hsa-miR-223-5p, hsa-miR-105-5p, hsa-let-7f-2-3p, hsa-miR-1225-5p, hsa-miR-429, hsa-miR-148a-3p, hsa-miR-603, hsa-miR-152-3p, hsa-miR-7-5p, hsa-miR-144-3p, hsa-miR-190a-3p, hsa-miR-200c-3p, hsa-miR-6867-5p
